zinc ion import into mitochondrion
Macaca mulatta, Gene Ontology annotations

The directed import of zinc(2+) from the cytosol, across an organelle membrane, into a mitochondrion.

Identifier: GO:0140917
Parent terms: is a zinc ion import into organelle
Aspect: biological process
Evidence codes: IEA electronic annotation

Genes annotated directly (1):
- SLC30A2 (solute carrier family 30 member 2): involved in, IEA
